Gene list: DG(22:0/0:0/24:1n9)
Species: Homo sapiens
Database: Harmonizome dataset HMDB Metabolites of Enzymes
Link: http://www.hmdb.ca/metabolites/HMDB56096
Set type: metabolite
Association: protein-metabolite associations by manual literature curation
Measurement: association by literature curation

Genes (108):
AGK, AKAP13, ARAF, ARHGAP29, ARHGAP45, ARHGEF2, ARHGEF28, AWAT1, AWAT2, BRAF, CDC42BPA, CDC42BPB, CDC42BPG, CDIPT, CDS1, CDS2, CEL, CHPT1, CIT, DAGLA, DAGLB, DEF8, DGAT1, DGAT2, DGAT2L6,
DGKA, DGKB, DGKD, DGKE, DGKG, DGKH, DGKI, DGKK, DGKQ, GAL3ST1, GMIP, KSR1, KSR2, LIPC, LIPE, LIPF, LIPG, LPL, MOGAT1, MOGAT2, MOGAT3, MYO9B, PCYT1A, PGS1, PITPNM1,
PLCB1, PLCB2, PLCB3, PLCB4, PLCD1, PLCD3, PLCD4, PLCE1, PLCG1, PLCG2, PLCH1, PLCH2, PLCZ1, PLEKHM1, PLEKHM3, PLPP1, PLPP2, PLPP3, PNLIP, PNLIPRP1, PNLIPRP2, PNLIPRP3, PNPLA2, PNPLA3, PNPLA4,
PRKCA, PRKCB, PRKCD, PRKCE, PRKCG, PRKCH, PRKCI, PRKCQ, PRKCZ, PRKD1, PRKD2, PRKD3, RAF1, RAPGEF2, RASGRP1, RASGRP2, RASGRP4, RASSF1, ROCK1, ROCK2, SGMS1, SGMS2, SLC27A1, STAC3, TNS2,
TRPC3, TRPC6, TRPC7, UNC13A, UNC13B, UNC13C, VAV2, VAV3
